CKA1
Saccharomyces cerevisiae, YeastEnrichr library PPI Hubs BioGRID 2018

Set type: interaction partners of the named gene

Genes (185):
ABF1, AHP1, AIM4, ARO2, ASF1, ATG32, BCY1, BDF1, CAB3, CBF2, CCR4, CDC14, CDC34, CDC73, CHC1, CHD1, CIC1, CKA1, CKA2, CKB1, CKB2, CMK2, CRM1, CSE4, CTI6,
CTR9, DAM1, DBP10, DBP2, DDR48, DGK1, DHH1, DRS1, DSN1, EGD1, ELF1, ENP2, ERB1, ESF1, FIP1, FKH1, FPR3, FUN30, GDE1, GLC7, GLO3, GYP6, HAS1, HHF1, HHF2,
HHT1, HHT2, HOG1, HOT1, HTA1, HTA2, HTB1, HTB2, IFH1, KRE33, KRI1, LEO1, MAF1, MBR1, MGM101, MIF2, MIH1, MIM1, MMS22, MNR2, MPD2, MRPL1, MSN2, NAB2, NCL1,
NET1, NIP1, NOC3, NOG1, NOP12, NOP2, NOP4, NOP56, NOP7, NPL3, NRG1, NTR2, NUG1, OPI1, ORC1, PAF1, PCF11, PDI1, PGA2, PHO4, POB3, POL2, POL30, PRE2, PRT1,
PSH1, PSR2, PUF6, PWP1, REH1, RHO3, RIF1, RIM13, RIO1, RIO2, RNH70, RPA135, RPA190, RPC40, RPD3, RPG1, RPO21, RPP2B, RPS10B, RRN9, RRP14, RRP15, RRP36, RRP5, RRP7,
RTF1, SAK1, SBA1, SBP1, SCP160, SDS3, SEC27, SEC31, SFP1, SGT1, SIC1, SIN3, SIR2, SLD2, SNF4, SPT16, SPT2, SPT23, SPT4, SPT5, SPT6, SRP1, SSA1, SSB1, SSB2,
SSF1, SSN3, STE11, STR2, SUP45, SVF1, SWC5, TAF13, TIF4631, TIF6, TMC1, TOF2, TOM20, TOM22, TOP2, TRL1, UAF30, ULP2, URN1, UTP18, UTP22, VAM6, VHS3, VMR1, VPS55,
VPS73, WTM2, YCF1, YHR131C, YJR096W, YKR041W, YLR345W, YRA1, YRB2, YTA7
